# GOBP_REGULATION_OF_VASCULAR_ENDOTHELIAL_GROWTH_FACTOR_RECEPTOR_SIGNALING_PATHWAY

Organism: Homo sapiens
Source: MSigDB 2026.2.Hs, GO biological process

regulation of vascular endothelial growth factor receptor signaling pathway

Members (32):
- MIR10B (microRNA 10b)
- HGS (hepatocyte growth factor-regulated tyrosine kinase substrate)
- MIR1224 (microRNA 1224)
- MMRN2 (multimerin 2)
- MIR10A (microRNA 10a)
- ROBO1 (roundabout guidance receptor 1)
- EMILIN1 (elastin microfibril interfacer 1)
- HHEX (hematopoietically expressed homeobox)
- VEGFB (vascular endothelial growth factor B)
- NEDD4 (NEDD4 E3 ubiquitin protein ligase)
- DAB2IP (DAB2 interacting protein)
- PTPN1 (protein tyrosine phosphatase non-receptor type 1)
- ITGA5 (integrin subunit alpha 5)
- EPN2 (epsin 2)
- HIF1A (hypoxia inducible factor 1 subunit alpha)
- MT3 (metallothionein 3)
- ARNT (aryl hydrocarbon receptor nuclear translocator)
- DLL1 (delta like canonical Notch ligand 1)
- VEGFC (vascular endothelial growth factor C)
- PRKD2 (protein kinase D2)
- GRB10 (growth factor receptor bound protein 10)
- TMEM204 (transmembrane protein 204)
- VTN (vitronectin)
- NRP1 (neuropilin 1)
- HIF1AN (hypoxia inducible factor 1 subunit alpha inhibitor)
- PDCD6 (programmed cell death 6)
- CADM4 (cell adhesion molecule 4)
- IL1B (interleukin 1 beta)
- ITGB3 (integrin subunit beta 3)
- MIR200C (microRNA 200c)
- MIR296 (microRNA 296)
- PRKCB (protein kinase C beta)

Exact source: GO:0030947
